lymph vessel morphogenesis (GO:0036303)
Rattus norvegicus, miEAA, GO Annotations indirect mature

microRNAs (4):
- rno-miR-150-5p
- rno-miR-29a-3p
- rno-miR-29b-3p
- rno-miR-203a-3p
